# Octyl gallate

Organism: Homo sapiens
Source: DSigDB
Evidence: PubChem bioassay activity

Targets (6):
- AHR (aryl hydrocarbon receptor)
- AR (androgen receptor): Ratio Potency (uM) 3.21043 uM; Potency 3.8895 uM; AR Potency (uM) 7.40614 uM; Potency 7.6959 uM
- CYP19A1 (cytochrome P450 family 19 subfamily A member 1): Potency 34.3762 uM
- ESR1 (estrogen receptor 1): Ratio Potency (uM) 59.3239 uM; Potency 61.6448 uM
- PPARD (peroxisome proliferator activated receptor delta): Potency 48.9662 uM
- VDR (vitamin D receptor): Potency 54.941 uM
